# Quebec platelet disorder

Organism: Danio rerio
Source: Alliance of Genome Resources disease annotations
Evidence codes: IEA electronic annotation

A blood platelet disease characterized by autosomal dominant inheritance of delayed onset bleeding after challenge, moderate to severe bleeding tendencies, frequent ecchymoses, mucocutaneous bleeding, muscle and joint bleeds and platelet alpha-granule degradation that has material basis in heterozygous tandem duplication of the PLAU gene on chromosome 10q22.

Associated genes (2):
- plaua (plasminogen activator, urokinase a): implicated via orthology, IEA based on PLAU (Hsa)
- plaub (plasminogen activator, urokinase b): implicated via orthology, IEA based on PLAU (Hsa)

Identifier: DOID:0111050
Synonyms: BDPLT5; Bleeding Disorder, Platelet-Type, 5; Factor V Quebec; QPD
Parent terms: is a factor V deficiency; is a blood platelet disease
